Organism: Homo sapiens
Source: ChEA3 tissue library, ovary
Content: genes co-expressed with the factor in samples of this tissue

Co-expressed genes (300):
GPR142, CCR12P, RP11-481K16.2, AC104297.1, OR7E126P, CALY, UCN3, KLK12, HNRNPA1P58, RP11-1042B17.1, OR6L2P, RP11-399K21.5, UQCRHP1, KLRC3, AC010240.3, TMEM31, MUC20P1, SBK3, CALCA, ASIC4, ATP2C2, FBXO31, KB-1410C5.1, ZSWIM8, JAKMIP3,
AGFG2, AC114755.3, BSN, FEV, TMEM278, SIGLEC17P, TEX13C, CRYBA2, ASCL1, SLC22A17, CELF3, KRT8P30, MEAK7, OR52Y1P, IHH, BCRP1, RPUSD1, ATP6V0CP3, ATP7A, C1QL2, SERPINA9, CDON, KRTAP2-4, RBMXP2, CNGB1,
GOLGA8T, OR2A25, CCDC144NL, LY6G5C, MUC13, C2CD4B, STX7, RP11-67H24.1, OR7E91P, NAT14, DDX53, FGFR3P5, KRT40, FBXL20, CDH17, AC243687.1, OR51F3P, RP1-203C2.2, RP11-313I2.13, RP11-583F24.6, LRRC74B, EXO5, RP11-95P9.1, ZDHHC14, MRPL43,
KCNH6, C2CD4A, ADRB1, HERC2P5, PBLD, EMC9, C14orf93, SGSM1, MTNR1B, RP11-312B18.1, HERC2P8, RP11-368M16.5, ZNF865, STX1A, OR7E157P, CTD-2571E19.3, SCGN, OCIAD1, CPLX2, TMEM210, RP11-722G7.1, RP11-322L17.1, OR7E25P, AP3M2, SLC35D3,
EEIG1, MRGPRG, SLC25A24P2, CIB2, RP11-532F6.2, NCKAP5L, CFAP100, PLA2G4F, RP11-160N1.8, NDUFB2P1, TEKT5, SPTBN5, VIL1, CD180, SIGLEC20P, WNT9B, MRGPRE, NKX1-2, TXNDC2, AC087499.7, NR0B1, KIF3B, HMX2, CAPN8, NRXN1,
MTND2P23, RBL2, RPL29P32, SBK2, HECA, CEACAM5, GET1, RP11-561N12.5, TIGIT, B3GNT6, HAUS4P1, PRPH2, BAHCC1, HTR5A, ZNF45, MYO7B, BCRP3, FAM27D1, ADSS1, OR51E2, SNAP25, RIMBP2, RPL26P31, CTIF, STK16,
OGA, SLC9A7P1, GOLGA8IP, RP11-223J15.2, MAP3K15, LRP5L, VDAC2P4, TPI1P3, CBFA2T2, CAMK2D, GOLGA5P1, RP11-589F5.4, GSTT1, PTPRN2, RP3-403A15.5, CTD-2134P3.2, TRIM35, AC131097.4, PTCHD3P3, TREML2, RP1-99E18.2, YWHAEP1, OR7E5P, SLC13A3, RP4-785G19.2,
CBFA2T3, SNX29P1, PF4, XKR7, CHGA, BACC1, GAR1, HNF1A, CICP24, ASIC2, PIP5K1C, NECTIN4, EEPD1, TUBB8P5, B4GALNT2, BCAR1P2, EGLN1P1, RP11-98J23.1, OR7E15P, HOXB7, UNC93B1, GRIN2D, HSPA2, RP11-672L10.5, LDLRAD1,
SLC45A1, YEATS2, PTPRN, PTF1A, ZFP1, SMIM5, LEFTY1, ASS1P9, RPL34P17, SEMA6A, LHFPL4, GJD3, APBA1, DXO, LIMD2, NSUN5P2, PICK1, AC010547.9, ARID1A, H2AC1, AC005281.1, H2BC1, ABO, KBTBD11-OT1, THSD7A,
CTD-2224J9.7, BTF3P4, ANXA13, SHOX2, RP13-210D15.1, CHRM2, SRSF1P1, ENTPD8, RP11-188C12.2, SLC22A20P, FTH1P14, HLA-K, USP12, BANP, DRD4, SERPINB10, BAZ2A, ADGRG5, RP1-130L23.1, UNC5CL, ADCY4, SDCBP2, RP11-34H11.3, GUCY2EP, PRRT2,
ARHGEF10, XG, PAAF1, TAF1C, COLEC11, MTCL3, SNX18P9, TLCD5, ATP2A3, MRTFA, SUN1, GPR152, IGF2BP1, CSF2RBP1, SCN3A, AIFM3, BAIAP3, GPX2, GORASP2, TNIP3, KIAA0319, CFAP99, RPSAP38, RP11-54C4.2, MYO7A,
ERN1, ODAD4, RP11-467P22.5, CIART, KRT36, RASGRP2, EID3, ABCB6, SLC16A8, MRPL53, DYNLL1P3, GATAD2A, DLL4, VPS37C, PHLDA1, HNF4G, GSE1, ARHGAP11B, KIF1A, TMPRSS13, SKIDA1, IGHVII-78-1, TMEM127, RPRM, CACNA1H

Transcription factor: INSM1 (INSM transcriptional repressor 1)
